Disease: Central Nervous System Viral Diseases
Species: Rattus norvegicus
Database: Rat Genome Database disease ontology annotations
Description: Viral infections of the brain, spinal cord, meninges, or perimeningeal spaces.
Identifier: DOID:9003736
Synonyms: Central Nervous System Viral Infections; Viral CNS Infection; Viral CNS Infections
Parent terms: is a Central Nervous System Infections; is a viral infectious disease
Child terms with annotated genes: limbic encephalitis (1); viral meningitis (16); meningoencephalitis (7); viral encephalitis (59)
Evidence codes: IEP expression pattern

Genes annotated directly (3):
- Plat (plasminogen activator, tissue type): IEP PMID:19279110
- Gria1 (glutamate ionotropic receptor AMPA type subunit 1): IEP PMID:19660546
- Grin2a (glutamate ionotropic receptor NMDA type subunit 2A): IEP PMID:19660546

Further genes annotated to more specific terms (78):
Snora31 Traf3 Lcn2 Ripk3 Tlr9 Aqp4 Ido1 E2f1 Ccr5 Palb2 Rig1 S100b Sting1 Ndufa8 Tlr3 Nfkb1 Irf5 Tlr2 Ifnl1 Vwf Oprm1 Cd40 Fcgr3a Tcf20 Aif1
Bace1 Selp Itgam Pdcd1 Mavs Mmp2 Ncr1 Olig2 Apoe Cnp Tbk1 Becn1 Nefl Il33 Gdnf Cd68 Rfc1 Irf9 Ticam1 Cd274 Adrb2 Nfkb2 Irf7 Calcr Irf3
Rnasel Unc93b1 Ifih1 Ccr1 Tlr4 Mmp9 Was Ace Lta Ccr2 App Stat4 Cx3cr1 Cdk5 Mfn1 Trem2 Stat2 Calca Tyrobp Camk2n1 Ina Cd40lg Il1rl1 Clec12a Ifnar1
Ifngr1 Stat1 Il21r
